Cell type: Neutrophil, Liver, Colorectal Cancer
Species: Mus musculus
Database: CellMarker 2.0
Cell Ontology: CL:0000775
Papers: Metabolism drives macrophage heterogeneity in the tumor microenvironment. Cell reports 2022 (PMID 35385733)
Tissue: Liver
Condition: Colorectal Cancer

Marker genes (2):
- Csf3r (colony stimulating factor 3 receptor): experiment (PMID 35385733)
- Ly6g (lymphocyte antigen 6 family member G): experiment (PMID 35385733)
